# paraplegia

Organism: Saccharomyces cerevisiae S288C
Source: Alliance of Genome Resources disease annotations
Evidence codes: IEA electronic annotation

Severe or complete loss of motor function in the lower extremities and lower portions of the trunk. This condition is most often associated with SPINAL CORD DISEASES, although BRAIN DISEASES; PERIPHERAL NERVOUS SYSTEM DISEASES; NEUROMUSCULAR DISEASES; and MUSCULAR DISEASES may also cause bilateral leg weakness.

Associated genes (4):
- SCH9 (serine/threonine protein kinase SCH9): marker via orthology, IEA based on Akt1 (Rno)
- VPS30 (beclin 1): marker via orthology, IEA based on Becn1 (Rno)
- DPS1 (aspartate--tRNA ligase DPS1): implicated via orthology, IEA based on DARS1 (Hsa)
- ATG7 (Atg7p): marker via orthology, IEA based on Atg7 (Rno)

Further genes annotated to more specific terms (39):
- AFG3 (AAA family ATPase AFG3)
- ALF1 (Alf1p)
- AMD1 (AMP deaminase)
- BAS1 (Bas1p)
- CPT1 (diacylglycerol cholinephosphotransferase)
- CSC1 (Csc1p)
- DDL1 (putative carboxylic ester hydrolase)
- ECT1 (ethanolamine-phosphate cytidylyltransferase)
- EPT1 (bifunctional diacylglycerol cholinephosphotransferase/ethanolaminephosphotransferase)
- HSP60 (chaperone ATPase HSP60)
- IBA57 (Iba57p)
- MES1 (methionine--tRNA ligase MES1)
- MSF1 (phenylalanine--tRNA ligase)
- MSM1 (methionine--tRNA ligase MSM1)
- NFU1 (Nfu1p)
- NTE1 (lysophospholipase)
- OLI1 (F0 ATP synthase subunit c)
- PRO2 (glutamate-5-semialdehyde dehydrogenase)
- RPT3 (proteasome regulatory particle base subunit RPT3)
- RSO55 (Rso55p)
- RTN1 (Rtn1p)
- RTN2 (Rtn2p)
- SAP1 (putative AAA family ATPase SAP1)
- SCS7 (fatty acid alpha-hydroxylase)
- SEY1 (dynamin-like GTPase SEY1)
- SMY1 (Smy1p)
- SNC1 (SNAP receptor SNC1)
- SOD1 (superoxide dismutase SOD1)
- SRP1 (karyopherin alpha)
- STT4 (1-phosphatidylinositol 4-kinase STT4)
- VPS1 (dynamin-like GTPase VPS1)
- YBR219C (uncharacterized protein)
- YBR220C (uncharacterized protein)
- YJL070C (metallo-dependent hydrolase superfamily protein)
- YOP1 (Yop1p)
- YPK9 (putative acid anhydride hydrolase)
- YTA12 (m-AAA protease subunit YTA12)
- YTA6 (putative AAA family ATPase YTA6)
- YUH1 (ubiquitin-specific protease YUH1)

Identifier: DOID:607
Synonyms: ataxic paraplegia; Cerebral Paraplegia; Flaccid Paraplegia; lower paraplegia; Paralysis, Legs; Paralysis, Lower Extremities
Parent terms: is a central nervous system disease; is a Paralysis
Child terms with annotated genes: hereditary spastic paraplegia (39)
